Organism: Caenorhabditis elegans
Source: Alliance of Genome Resources disease annotations
Evidence codes: IEA electronic annotation

Associated genes (8):
- Y52D5A.2 (Tyrosine-protein kinase): implicated via orthology, IEA based on ZAP70 (Hsa)
- Y69E1A.3 (Tyrosine-protein kinase): implicated via orthology, IEA based on ZAP70 (Hsa)
- C34F11.5 (Tyrosine-protein kinase): implicated via orthology, IEA based on ZAP70 (Hsa)
- T25B9.5 (Tyrosine-protein kinase): implicated via orthology, IEA based on ZAP70 (Hsa)
- kin-21 (Tyrosine-protein kinase): implicated via orthology, IEA based on ZAP70 (Hsa)
- adah-1 (adenosine deaminase): implicated via orthology, IEA based on ADA (Hsa)
- K09B11.5 (Tyrosine-protein kinase): implicated via orthology, IEA based on ZAP70 (Hsa)
- clr-1 (Receptor-type tyrosine-protein phosphatase;protein-tyrosine-phosphatase): implicated via orthology, IEA based on PTPRC (Hsa)

Further genes annotated to more specific terms (10):
cor-1, src-1, let-754, haf-8, haf-7, bcl-11, ctps-1, orai-1, pbs-2, stim-1

Disease: severe combined immunodeficiency
A combined T cell and B cell immunodeficiency that is caused by a defect in infection-fighting immune cells resulting in individuals with non-functional immune systems.
Identifier: DOID:627
Synonyms: Bare Lymphocyte Syndrome; bare lymphocyte syndromes; combined T and B cell inborn immunodeficiency; familial reticuloendothelioses; Familial Reticuloendotheliosis; SCID
Parent terms: is a combined immunodeficiency; is a Infant, Newborn, Diseases; is a DNA Repair-Deficiency Disorders
Child terms with annotated genes: MHC class I deficiency (2); Omenn syndrome (1); coronin-1A deficiency (1); reticular dysgenesis (1); severe combined immunodeficiency 105 (1); immunodeficiency 121 (1); severe combined immunodeficiency 104 (1); immunodeficiency 22 (1); immunodeficiency 24 (1); immunodeficiency 48 (6); immunodeficiency 10 (1); immunodeficiency 9 (1); immunodeficiency 49 (1); adenosine deaminase deficiency (1)
